Organism: Danio rerio
Source: Gene Ontology annotations
Aspect: biological process
Evidence codes: IDA direct assay

Genes annotated directly (1):
- mstnb (myostatin b): acts upstream of or within, IDA PMID:15042708

GO term: negative regulation of growth rate
Any process that reduces the rate of growth of all or part of an organism.
Identifier: GO:0045967
Synonyms: down regulation of growth rate; down-regulation of growth rate; downregulation of growth rate
Parent terms: is a regulation of growth rate; is a negative regulation of growth
